Organism: Rattus norvegicus
Source: Alliance of Genome Resources disease annotations
Evidence codes: IEA electronic annotation

Associated genes (1):
- Slurp1 (secreted Ly6/Plaur domain containing 1): implicated via orthology, IEA based on SLURP1 (Hsa), Slurp1 (Mmu)

Disease: mal de Meleda
A palmoplantar keratosis characterized by autosomal recessive inheritance of symmetric palmoplantar hyperkeratosis that progressively extends to the dorsal surfaces of hands and feet and ichthyotic changes elsewhere that has material basis in homozygous mutation in the SLURP1 gene on chromosome 8q24.
Identifier: DOID:0060862
Synonyms: ACROERYTHROKERATODERMA; hereditary palmoplantar keratoderma, Gamborg-Nielsen type; keratosis palmoplantaris transgrediens of Siemens; MDM; Meleda disease; palmoplantar keratoderma, Gamborg-Nielsen type
Parent terms: is a autosomal recessive disease; is a palmoplantar keratosis
